Organism: Homo sapiens
Source: Probes & Drugs

Targets (8):
- ATM (ATM serine/threonine kinase): biochemical pActivity 4.3
- CA12 (carbonic anhydrase 12): biochemical pActivity 5.37
- CA9 (carbonic anhydrase 9): biochemical pActivity 7.12
- CYP1A2 (cytochrome P450 family 1 subfamily A member 2): biochemical pActivity 6.3
- CYP3A4 (cytochrome P450 family 3 subfamily A member 4): biochemical pActivity 4.5
- FTL (ferritin light chain): biochemical pActivity 4.25
- LEF: biochemical pActivity 4.5
- RORC (RAR related orphan receptor C): biochemical pActivity 4.8

Compound: BTS
